# NR2E1 (nuclear receptor subfamily 2 group E member 1)

Organism: Homo sapiens
Source: ChEA3 tissue library, adipose
Content: genes co-expressed with the factor in samples of this tissue

Co-expressed genes (300):
RP11-536C10.11, AC005014.5, LA16C-60G3.7, FOXN3P1, WNT7A, AC016772.4, TNRC18P2, WASF4P, ABCD1P5, SMARCE1P1, KRT89P, CTAGE12P, NDUFB9P2, C1DP2, PAICSP2, BMI1P1, KASH5, HSPD1P2, RPL15P1, RP11-467N20.7, COX6CP16, VEZF1P1, FABP3P2, RPS4XP20, RP11-524L6.2,
HSPD1P5, CYCSP1, HSPD1P1, VDAC1P10, MTND5P10, CTD-2538A21.1, RP13-347D8.1, ACTN3, RP3-514P16.1, TNNI3, EEF1A1P24, RP4-764D2.1, PCNPP3, CTB-23I7.2, CYCSP38, ARHGAP42P1, DNAJB1P1, SEPHS1P4, VDAC1P5, SLC26A9, NACA4P, RP11-411B10.5, IMMTP1, FDPSP1, PARP1P1,
CTD-2544L4.1, RP11-672L10.5, RP13-93L13.2, NECTIN4, GK2, PHB1P21, RP5-837I24.1, CHCHD3P1, AC092569.2, DPP3P2, CYLC2, DNAH3, PRR13P4, VDAC1P3, TMPOP2, RP11-30K9.7, RP11-164H5.1, RP11-265G8.3, RP3-352A20.1, SETP1, SUCLA2P3, RP3-507I15.1, IGBP1P3, RP11-460I13.6, TECRP2,
TBCAP1, RP11-12P19.2, GAPDHP51, GAS2L1P2, AHCYP7, MUC15, PPP1R14BP2, EEF1A1P16, MRPL2P1, DCAF8L2, NPM1P52, NPM1P37, DYNLL1P3, GAPDHP65, YWHABP1, RP5-1053E7.3, RP4-570O12.2, PMPCAP1, ZFAND6P1, KRT19P1, EEF1A1P12, RBMXP1, AC026271.5, PA2G4P1, AC016716.1,
TAF1L, RP11-172C16.4, UBE2D3P2, BTF3L4P1, OLA1P1, NDUFB5P1, SOX2, BARX2, CTB-52I2.4, NUTF2P7, PSMD8P1, FARSBP1, THUMPD3P1, ATP5F1BP1, ATP5F1AP7, DRC5, LAPTM4BP2, MYL7, PKMP1, PIN4P1, PA2G4P2, ANP32AP1, RCC2P4, RP11-478H16.1, OR7E162P,
HSPD1P8, GLP1R, CNOT7P1, MEMO1P3, KB-1205A7.1, GAPDHP63, GAPDHP44, RPS4XP7, RP11-109P14.8, WBP11P1, AC104651.2, RP11-700P18.1, SBF1P1, RP1-101G11.2, RP11-274J2.1, AC064850.4, RP11-561N12.1, AC007238.1, KRT18P33, NPM1P49, RPL7AP38, EEF1A1P38, AC090945.1, EIF5AP4, RP11-106D4.3,
VPS35P1, RP11-538P18.1, VDAC1P2, RP11-347H15.2, AC092573.2, RP11-388B24.4, AFG3L2P1, ALDOAP2, CTAGE10P, COX5BP1, COP1P1, EXOC3L4, CYCSP48, RP11-267D19.2, EIF3LP3, RNF5P1, RD3, RP11-44N17.1, RPS8P6, AC079305.5, RP11-361A23.3, RANP5, RP11-458F8.3, RP1-136J15.5, TNPO1P2,
RPL7P5, IGBP1P4, MYT1, RP11-42O15.2, EEF1B2P2, RP11-567G24.1, RP11-347C18.1, RPL17P51, GMCL2, NUTF2P6, FOXA1, RPS8P3, PRKAR1AP1, RP11-674I16.1, TMPRSS13, ALDOAP1, SPAG6, UBE2Q2P10, RP11-35N6.6, AC017079.3, PKMP4, RP11-30M20.1, PFN1P1, AC108039.1, RP11-325O24.2,
EEF1A1P17, SFTA3, ABCG4, AC009413.2, RPL7AP60, UBBP2, GAPDHP41, RP11-379K17.5, RP11-77P16.1, RP11-516A11.1, ATP5MC2P1, TBX4, RPLP0P11, RP11-718B12.1, NUFIP1P1, SP3P, MTCO1P24, EEF1DP5, SEPTIN7P7, SNX6P1, RP11-229A12.2, RP11-154D3.1, VDAC1P11, RPL36AP6, EIF5AP2,
RPL24P4, GS1-309P15.4, RP11-429H5.1, AC114755.4, GAPDHP29, RPS4XP19, BTF3P4, DPP3P1, RPL29P24, TCP1P1, CYCSP33, LA16C-3G11.7, CTD-2061E19.1, CTC-398G3.2, RP11-543B16.2, DNAJC19P9, TCEA1P3, EXOC5P1, RP1-192P9.1, GS1-590J6.2, RP11-361M4.1, RANP6, RPL4P2, EEF1A1P10, GAPDHP37,
AC104076.2, CTA-714B7.4, ATP6V1E1P1, RP11-440K22.1, UBE2NL, DRC7, RP11-286H14.4, RP11-395L14.17, ATP5PBP7, RP1-22N22.1, RP11-643G16.3, CTD-2122P11.1, AF131215.1, GMFBP1, CTD-2102P23.1, RAB6C, RP5-854E16.2, RP11-389O22.4, RP11-204K16.1, RP11-356M20.1, RP11-215G15.4, RAD23BP2, NACA3P, SOCS5P5, VTI1BP1,
RP11-313E4.1, RPL12P21, PPP1R3A, RP11-272G22.2, RP13-75G22.1, RPL36AP21, RP3-406A7.3, AC068137.13, AC111200.7, RPS17P2, FOXJ1, RP11-215P8.1, SLC31A1P1, CCNQP1, AP000619.6, RPL4P3, HNRNPMP1, EEF1A1P7, PEBP1P2, FAF2P1, RP11-104D3.2, COPS5P1, RPSAP11, RPSAP25, RP11-343B5.1
